regulation of glycogen metabolic process
Homo sapiens, Harmonizome dataset GO Biological Process Annotations 2015

Any process that modulates the frequency, rate or extent of the chemical reactions and pathways involving glycogen. (Gene Ontology, GO_0070873)

Link: http://amigo.geneontology.org/amigo/term/GO:0070873
Set type: biological process

Genes (35):
- ADRA1B (adrenoceptor alpha 1B)
- AKT1 (AKT serine/threonine kinase 1)
- AKT2 (AKT serine/threonine kinase 2)
- C1QTNF2 (C1q and TNF related 2)
- DYRK2 (dual specificity tyrosine phosphorylation regulated kinase 2)
- ENPP1 (ectonucleotide pyrophosphatase/phosphodiesterase 1)
- EPM2AIP1 (EPM2A interacting protein 1)
- GCGR (glucagon receptor)
- GCK (glucokinase)
- GFPT1 (glutamine--fructose-6-phosphate transaminase 1)
- GRB10 (growth factor receptor bound protein 10)
- GSK3A (glycogen synthase kinase 3 alpha)
- GSK3B (glycogen synthase kinase 3 beta)
- IGF1 (insulin like growth factor 1)
- IGF2 (insulin like growth factor 2)
- INPP5K (inositol polyphosphate-5-phosphatase K)
- INS (insulin)
- INSR (insulin receptor)
- IRS1 (insulin receptor substrate 1)
- IRS2 (insulin receptor substrate 2)
- KHK (ketohexokinase)
- MTOR (mechanistic target of rapamycin kinase)
- PASK (PAS domain containing serine/threonine kinase)
- PHKG2 (phosphorylase kinase catalytic subunit gamma 2)
- PHLDA2 (pleckstrin homology like domain family A member 2)
- POMC (proopiomelanocortin)
- PPP1CA (protein phosphatase 1 catalytic subunit alpha)
- PPP1CB (protein phosphatase 1 catalytic subunit beta)
- PPP1R3B (protein phosphatase 1 regulatory subunit 3B)
- PPP1R3D (protein phosphatase 1 regulatory subunit 3D)
- PPP1R3F (protein phosphatase 1 regulatory subunit 3F)
- PPP1R3G (protein phosphatase 1 regulatory subunit 3G)
- PTH (parathyroid hormone)
- SELENOS (selenoprotein S)
- SORBS1 (sorbin and SH3 domain containing 1)
